Gene set: PMC4963952-40659 2016 95 MOESM10 ESM.xlsx-MRC-5 - Down-reg pathways-Unnamed 2
Species: Homo sapiens
Database: Enrichr library Rummagene signatures
Study: PMC4963952
Set type: gene sets mined from supplementary tables of open-access papers
Resource: https://rummagene.com/

Labelled down (18):
- BUB1 (BUB1 mitotic checkpoint serine/threonine kinase)
- BUB1B (BUB1 mitotic checkpoint serine/threonine kinase B)
- CDC20 (cell division cycle 20)
- CDC45 (cell division cycle 45)
- E2F2 (E2F transcription factor 2)
- ESPL1 (extra spindle pole bodies like 1, separase)
- GADD45G (growth arrest and DNA damage inducible gamma)
- MCM2 (minichromosome maintenance complex component 2)
- MCM3 (minichromosome maintenance complex component 3)
- MCM5 (minichromosome maintenance complex component 5)
- MCM6 (minichromosome maintenance complex component 6)
- MCM7 (minichromosome maintenance complex component 7)
- ORC1 (origin recognition complex subunit 1)
- ORC6 (origin recognition complex subunit 6)
- PCNA (proliferating cell nuclear antigen)
- PKMYT1 (protein kinase, membrane associated tyrosine/threonine 1)
- TGFB2 (transforming growth factor beta 2)
- TTK (TTK protein kinase)
